Organism: Homo sapiens
Source: Enrichr library Rummagene transcription factors
Set type: gene sets mined from supplementary tables of open-access papers
Resource: https://rummagene.com/

Genes (67):
- HTATIP2 (HIV-1 Tat interactive protein 2)
- A1BG (alpha-1-B glycoprotein)
- HAS2 (hyaluronan synthase 2)
- TMEM198 (transmembrane protein 198)
- NUAK1 (NUAK family kinase 1)
- MSRA (methionine sulfoxide reductase A)
- SNX22 (sorting nexin 22)
- BMPER (BMP binding endothelial regulator)
- FOLH1 (folate hydrolase 1)
- MAPT (microtubule associated protein tau)
- SLC29A4 (solute carrier family 29 member 4)
- PTN (pleiotrophin)
- TRIM34 (tripartite motif containing 34)
- ELMOD1 (ELMO domain containing 1)
- MOXD1 (monooxygenase DBH like 1)
- CCDC68 (coiled-coil domain containing 68)
- TMEM71 (transmembrane protein 71)
- LHX2 (LIM homeobox 2)
- TRIM7 (tripartite motif containing 7)
- GRIP1 (glutamate receptor interacting protein 1)
- ENTPD8 (ectonucleoside triphosphate diphosphohydrolase 8)
- MCTP2 (multiple C2 and transmembrane domain containing 2)
- RIBC2 (RIB43A domain with coiled-coils 2)
- KHDC1L (KH domain containing 1 like)
- FOLH1B (folate hydrolase 1B (pseudogene))
- SUSD1 (sushi domain containing 1)
- TTC39A (tetratricopeptide repeat domain 39A)
- LTK (leukocyte receptor tyrosine kinase)
- MYO5C (myosin VC)
- KCNV1 (potassium voltage-gated channel modifier subfamily V member 1)
- DUSP6 (dual specificity phosphatase 6)
- FUCA2 (alpha-L-fucosidase 2)
- CLSTN2 (calsyntenin 2)
- TCEAL7 (transcription elongation factor A like 7)
- GRIK4 (glutamate ionotropic receptor kainate type subunit 4)
- CATSPERT (catsper channel auxiliary subunit tau)
- PDE9A (phosphodiesterase 9A)
- DACH2 (dachshund family transcription factor 2)
- ADAMTSL2 (ADAMTS like 2)
- RHOD (ras homolog family member D)
- KHDC1 (KH domain containing 1)
- GAS2L2 (growth arrest specific 2 like 2)
- HOXB2 (homeobox B2)
- VAX1 (ventral anterior homeobox 1)
- TRIM61 (tripartite motif containing 61)
- MT1X (metallothionein 1X)
- ADM (adrenomedullin)
- SNPH (syntaphilin)
- ZDHHC14 (zDHHC palmitoyltransferase 14)
- MT2A (metallothionein 2A)
- ALDH5A1 (aldehyde dehydrogenase 5 family member A1)
- BSN (bassoon presynaptic cytomatrix protein)
- SLC2A4 (solute carrier family 2 member 4)
- STON2 (stonin 2)
- CHCHD3 (coiled-coil-helix-coiled-coil-helix domain containing 3)
- CHST11 (carbohydrate sulfotransferase 11)
- PAIP2B (poly(A) binding protein interacting protein 2B)
- PDGFRB (platelet derived growth factor receptor beta)
- TSPAN33 (tetraspanin 33)
- CACNA1C (calcium voltage-gated channel subunit alpha1 C)
- DDN (dendrin)
- GRB10 (growth factor receptor bound protein 10)
- AMIGO2 (adhesion molecule with Ig like domain 2)
- PLXNB1 (plexin B1)
- CIBAR1 (CBY1 interacting BAR domain containing 1)
- HOXB8 (homeobox B8)
- TFAP2C (transcription factor AP-2 gamma)

Set: PMC5158030-pone.0168281.s004.xls-Sheet1-S3 Table Genes With Altered Methylation And Expression In TET1 Knockdown Colo320DM Cells TET1
Study: PMC5158030
